Organism: Homo sapiens
Source: Harmonizome dataset GO Biological Process Annotations 2015
Set type: biological process

Genes (206):
ACACA, ACACB, ACLY, ACOT7, ADA, ADCY1, ADCY10, ADCY2, ADCY3, ADCY4, ADCY5, ADCY6, ADCY7, ADCY8, ADCY9, ADCYAP1, ADK, ADM, ADORA2A, ADSL, ADSS1, ADSS2, AK1, AK2, AK3,
AK5, AK9, ALDOA, AMPD1, AMPD2, AMPD3, APRT, AQP1, ATIC, ATP2B2, ATP5F1A, ATP5F1B, ATP5F1C, ATP5F1D, ATP5F1E, ATP5MC1, ATP5MC2, ATP5MC3, ATP5ME, ATP5MF, ATP5MG, ATP5MGL, ATP5PB, ATP5PD, ATP5PF,
ATP5PO, ATP6V0A1, ATP6V0A2, ATP6V0A4, ATP6V1A, ATP6V1B1, ATP6V1B2, ATP7A, BAD, BPNT1, CACNB4, CALCRL, CAT, CHCHD10, COASY, CROT, CTNS, DCAKD, DGUOK, DMAC2L, ENPP1, ENTPD5, FHIT, FIGNL1, FXN,
GART, GDA, GMPR2, GMPS, GPX1, GUCA2B, GUCY1A1, GUCY1A2, GUCY1B1, GUCY2C, GUCY2D, GUCY2F, GUK1, HINT1, HMGCR, HPRT1, HTR2B, HTR2C, IMPDH1, IMPDH2, ITPA, LDHC, MCCC2, MCEE, MLYCD,
MPG, MSH2, MT-ATP6, MT-ATP8, MT-CO1, MTHFD1, MTHFD2L, MUTYH, NADK, NDUFS1, NIPSNAP2, NME1, NME3, NME4, NME5, NME6, NME7, NME8, NME9, NPPA, NPPB, NPPC, NPR1, NPR2, NSF,
NT5C, NT5C1A, NT5C2, NT5E, NUDT1, NUDT15, NUDT16, NUDT18, NUDT7, NUDT9, OGA, OGG1, PAICS, PANK1, PANK2, PANK3, PANK4, PAPSS1, PAPSS2, PDE10A, PDE11A, PDE1A, PDE1B, PDE2A, PDE3A,
PDE3B, PDE4A, PDE4B, PDE4C, PDE4D, PDE5A, PDE6A, PDE6B, PDE7A, PDE7B, PDE8A, PDE8B, PFAS, PKLR, PNP, PPAT, PPCDC, PPCS, PRKAG2, PRPS1, PRPS2, PRTFDC1, PTH, PTHLH, RAMP2,
RORA, RP2, SAMHD1, SLC25A13, SLC25A25, SLC26A1, SLC26A2, SLC35B2, SLC35B3, STOML2, SULT1A1, SULT1A2, SULT1B1, SULT1C2, SULT1C4, SULT1E1, SULT2A1, SULT2B1, SULT4A1, SURF1, TAAR1, TCIRG1, TEFM, TGFB1, UCN2,
UQCRB, UQCRC1, UQCRC2, UQCRH, VPS9D1, XDH

Gene list: purine nucleotide metabolic process
The chemical reactions and pathways involving a purine nucleotide, a compound consisting of nucleoside (a purine base linked to a deoxyribose or ribose sugar) esterified with a phosphate group at either the 3' or 5'-hydroxyl group of the sugar. (Gene Ontology, GO_0006163)
Link: http://amigo.geneontology.org/amigo/term/GO:0006163
